resistance to chemicals: increased (O-methyl-L-threonine)
Saccharomyces cerevisiae S288C, Saccharomyces Genome Database phenotype annotations

Parent terms: is a resistance to chemicals: increased

Genes whose perturbation gives this phenotype (1):
- ILV1 (threonine ammonia-lyase ILV1): reduction of function, classical genetics PMID:35020456
